Transcription factor: EED (embryonic ectoderm development) (part 4 of 4)
Species: Homo sapiens
Database: TFLink, small- and large-scale evidence

Targets, continued:
SLAIN1 SLAIN2 SLAMF1 SLAMF7 SLAMF8 SLBP SLC10A2 SLC10A7 SLC11A2 SLC12A1 SLC12A2 SLC12A4 SLC12A5 SLC12A6 SLC12A7 SLC12A8 SLC12A9 SLC13A5 SLC14A1 SLC14A2 SLC15A1 SLC15A3 SLC15A4 SLC16A1 SLC16A11
SLC16A12 SLC16A13 SLC16A14 SLC16A2 SLC16A3 SLC16A5 SLC16A6 SLC16A7 SLC17A5 SLC17A6 SLC17A7 SLC17A9 SLC18A1 SLC18A2 SLC18B1 SLC19A1 SLC19A2 SLC1A1 SLC1A2 SLC1A3 SLC1A4 SLC1A5 SLC1A6 SLC20A1 SLC20A2
SLC22A11 SLC22A13 SLC22A15 SLC22A17 SLC22A23 SLC22A31 SLC22A4 SLC22A5 SLC22A7 SLC22A8 SLC23A1 SLC24A1 SLC24A2 SLC24A3 SLC24A4 SLC24A5 SLC25A1 SLC25A10 SLC25A11 SLC25A12 SLC25A13 SLC25A15 SLC25A16 SLC25A17 SLC25A18
SLC25A19 SLC25A20 SLC25A21 SLC25A22 SLC25A23 SLC25A25 SLC25A26 SLC25A28 SLC25A29 SLC25A3 SLC25A30 SLC25A32 SLC25A33 SLC25A35 SLC25A36 SLC25A37 SLC25A38 SLC25A39 SLC25A4 SLC25A40 SLC25A42 SLC25A43 SLC25A44 SLC25A45 SLC25A46
SLC25A51 SLC25A6 SLC26A1 SLC26A10P SLC26A11 SLC26A2 SLC26A4 SLC26A5 SLC26A6 SLC26A8 SLC26A9 SLC27A1 SLC27A2 SLC27A4 SLC27A5 SLC27A6 SLC29A1 SLC29A2 SLC29A3 SLC2A1 SLC2A11 SLC2A2 SLC2A4 SLC2A4RG SLC2A5
SLC2A6 SLC2A8 SLC2A9 SLC30A1 SLC30A10 SLC30A2 SLC30A3 SLC30A4 SLC30A5 SLC30A6 SLC30A7 SLC30A9 SLC31A1 SLC32A1 SLC33A1 SLC33A2 SLC34A1 SLC35A2 SLC35A3 SLC35A4 SLC35A5 SLC35B1 SLC35B2 SLC35B3 SLC35B4
SLC35C1 SLC35D1 SLC35D2 SLC35D3 SLC35D4 SLC35E1 SLC35E2B SLC35E3 SLC35E4 SLC35F1 SLC35F2 SLC35F3 SLC35F5 SLC35G1 SLC35G2 SLC35H1 SLC36A1 SLC36A3 SLC37A1 SLC37A2 SLC38A1 SLC38A10 SLC38A12 SLC38A2 SLC38A3
SLC38A4 SLC38A6 SLC38A8 SLC39A1 SLC39A10 SLC39A11 SLC39A13 SLC39A14 SLC39A3 SLC39A4 SLC39A6 SLC39A7 SLC39A8 SLC39A9 SLC3A2 SLC41A1 SLC41A2 SLC43A1 SLC43A2 SLC43A3 SLC44A1 SLC44A3 SLC45A2 SLC45A3 SLC46A1
SLC46A3 SLC47A1 SLC47A2 SLC48A1 SLC49A3 SLC49A4 SLC4A10 SLC4A11 SLC4A1AP SLC4A2 SLC4A3 SLC4A4 SLC4A5 SLC4A7 SLC4A8 SLC50A1 SLC51A SLC51B SLC52A2 SLC52A3 SLC5A10 SLC5A11 SLC5A3 SLC5A5 SLC5A6
SLC60A1 SLC60A2 SLC61A1 SLC66A1 SLC66A1LP SLC66A2 SLC66A3 SLC67A1 SLC67A2 SLC68A1 SLC6A1 SLC6A13 SLC6A19 SLC6A2 SLC6A20 SLC6A3 SLC6A4 SLC6A5 SLC6A6 SLC71A1 SLC71A3P SLC75A1 SLC7A1 SLC7A10 SLC7A11
SLC7A14 SLC7A2 SLC7A4 SLC7A5 SLC7A6 SLC7A6OS SLC7A7 SLC7A8 SLC7A9 SLC8A3 SLC8B1 SLC9A3 SLC9A5 SLC9A6 SLC9A7 SLC9A8 SLC9A9 SLC9B1 SLC9D1 SLCO2A1 SLCO2B1 SLCO3A1 SLCO4A1 SLCO4C1 SLCO5A1
SLF1 SLF2 SLFN11 SLFN12 SLFN12L SLFN13 SLFN5 SLIRP SLIRP-OT1 SLIT1 SLIT2 SLIT3 SLITRK5 SLK SLMAP SLPI SLTM SLU7 SLX4 SLX4IP SLX9 SMAD1 SMAD2 SMAD3 SMAD4
SMAD5 SMAD6 SMAD7 SMAGP SMAP1 SMAP2 SMARCA1 SMARCA2 SMARCA4 SMARCA5 SMARCAL1 SMARCB1 SMARCC1 SMARCC2 SMARCD1 SMARCD2 SMARCD3 SMARCE1 SMC1A SMC1B SMC2 SMC3 SMC4 SMC5 SMCHD1
SMCO4 SMCR8 SMDT1 SMG1 SMG5 SMG6 SMG7 SMG8 SMG9 SMIM1 SMIM10 SMIM10L1 SMIM12 SMIM13 SMIM14 SMIM15 SMIM20 SMIM22 SMIM23 SMIM26 SMIM29 SMIM30 SMIM32 SMIM33 SMIM36
SMIM38 SMIM39 SMIM43 SMIM5 SMIM7 SMIM8 SMKR1 SMNDC1 SMO SMOC1 SMOX SMPD1 SMPD2 SMPD3 SMPD4 SMPDL3B SMS SMTN SMTNL2 SMU1 SMUG1 SMURF1 SMURF2 SMYD1 SMYD2
SMYD3 SMYD4 SNAI1 SNAI2 SNAI3 SNAP23 SNAP29 SNAP47 SNAP91 SNAPC1 SNAPC2 SNAPC3 SNAPC4 SNAPC5 SNAPIN SNCA SNCB SND1 SNED1 SNF8 SNPH SNRK SNRNP200 SNRNP25 SNRNP35
SNRNP40 SNRNP48 SNRNP70 SNRPA SNRPA1 SNRPB SNRPB2 SNRPC SNRPD1 SNRPD2 SNRPD3 SNRPE SNRPF SNRPG SNRPN SNTA1 SNTB2 SNTG1 SNTG2 SNU13 SNUPN SNW1 SNX1 SNX10 SNX11
SNX12 SNX13 SNX14 SNX15 SNX16 SNX17 SNX18 SNX19 SNX2 SNX20 SNX21 SNX22 SNX25 SNX27 SNX29 SNX3 SNX30 SNX31 SNX32 SNX33 SNX4 SNX5 SNX6 SNX7 SNX8
SOAT1 SOAT2 SOBP SOCS1 SOCS2 SOCS3 SOCS4 SOCS5 SOCS6 SOCS7 SOD1 SOD2 SOHLH2 SON SORBS1 SORBS3 SORCS1 SORCS2 SORCS3 SORD SORL1 SORT1 SOS1 SOS2 SOST
SOWAHA SOWAHB SOWAHC SOWAHD SOX1 SOX10 SOX12 SOX13 SOX18 SOX2 SOX21 SOX3 SOX30 SOX5 SOX6 SOX7 SOX8 SOX9 SP1 SP100 SP110 SP140 SP140L SP2 SP3
SP4 SP5 SP6 SP7 SP8 SP9 SPA17 SPAAR SPACA3 SPACA9 SPAG1 SPAG16 SPAG4 SPAG5 SPAG6 SPAG7 SPAG8 SPAG9 SPAM1 SPARC SPART SPAST SPATA1 SPATA12 SPATA13
SPATA17 SPATA2 SPATA20 SPATA22 SPATA24 SPATA31A6 SPATA31F1 SPATA31G1 SPATA31H1 SPATA32 SPATA33 SPATA4 SPATA6L SPATA8 SPATC1 SPATS1 SPATS2 SPATS2L SPC24 SPC25 SPCS1 SPCS2 SPCS3 SPDL1 SPDYC
SPDYE4 SPECC1 SPECC1L SPEF1 SPEF2 SPEG SPEN SPESP1 SPG11 SPG21 SPG7 SPHK1 SPHK2 SPHKAP SPI1 SPIB SPICE1 SPIDR SPIN1 SPIN2B SPIN3 SPIN4 SPINDOC SPINK5 SPINT1
SPINT2 SPIRE1 SPIRE2 SPMAP2 SPMIP3 SPMIP4 SPMIP6 SPMIP8 SPMIP9 SPN SPNS1 SPNS2 SPNS3 SPO11 SPOCD1 SPOCK2 SPON1 SPON2 SPOP SPOPL SPOUT1 SPP1 SPP2 SPPL2A SPPL2B
SPPL3 SPR SPRED1 SPRED2 SPRING SPRR2A SPRR3 SPRTN SPRY2 SPRYD3 SPRYD4 SPRYD7 SPSB1 SPSB2 SPSB4 SPTA1 SPTAN1 SPTB SPTBN1 SPTBN2 SPTBN4 SPTBN5 SPTLC1 SPTLC2 SPTSSA
SPTSSB SPTY2D1 SQLE SQOR SQSTM1 SRA1 SRARP SRBD1 SRC SRCAP SRCIN1 SRD5A1 SRD5A2 SRD5A3 SREBF1 SREBF2 SREK1 SREK1IP1 SRF SRFBP1 SRGAP1 SRGAP2 SRGAP2C SRGAP3 SRGN
SRM SRP14 SRP19 SRP54 SRP68 SRP72 SRP9 SRPK2 SRPRB SRPX SRR SRRD SRRM1 SRRM2 SRRM3 SRRM4 SRRM5 SRRT SRSF1 SRSF10 SRSF11 SRSF12 SRSF2 SRSF3 SRSF4
SRSF5 SRSF6 SRSF7 SRSF8 SRSF9 SRXN1 SS18 SS18L1 SSB SSBP1 SSBP2 SSBP3 SSBP4 SSC4D SSH1 SSH2 SSH3 SSNA1 SSPN SSPOP SSR2 SSR3 SSRP1 SST SSTR2
SSU72 SSUH2 SSX2IP ST13 ST14 ST18 ST20 ST3GAL1 ST3GAL2 ST3GAL3 ST3GAL4 ST3GAL5 ST3GAL6 ST6GAL1 ST6GALNAC1 ST6GALNAC2 ST6GALNAC3 ST6GALNAC4 ST6GALNAC6 ST7 ST7L ST8SIA2 ST8SIA4 ST8SIA5 ST8SIA6
STAB1 STAB2 STAC2 STAC3 STAG1 STAG2 STAG3 STAM STAM2 STAMBP STAMBPL1 STAP1 STAP2 STAR STARD10 STARD13 STARD3 STARD3NL STARD4 STARD5 STARD6 STARD7 STARD9 STAT1 STAT2
STAT3 STAT4 STAT5A STAT5B STAT6 STAU1 STAU2 STC2 STEAP1B STEAP2 STEAP3 STEAP4 STIL STIM1 STIM2 STIMATE STIMATE-MUSTN1 STING1 STIP1 STK10 STK11 STK11IP STK17A STK17B STK24
STK25 STK26 STK3 STK31 STK32A STK32B STK32C STK33 STK35 STK36 STK38 STK38L STK4 STK40 STKLD1 STMN3 STMND1 STMP1 STN1 STOM STOML1 STOML2 STON1 STON2 STOX1
STOX2 STPG1 STPG4 STRA6 STRADA STRADB STRAP STRIP1 STRIP2 STRN STRN3 STRN4 STS STT3A STT3B STUB1 STUM STX10 STX11 STX12 STX16 STX16-NPEPL1 STX18 STX1A STX1B
STX2 STX3 STX4 STX6 STX7 STX8 STXBP1 STXBP2 STXBP3 STXBP4 STXBP5 STXBP5L STXBP6 STYK1 STYXL1 STYXL2 SUB1 SUCLA2 SUCLG2 SUCNR1 SUCO SUDS3 SUFU SUGCT SUGP1
SUGP2 SUGT1 SULF1 SULF2 SULT1A1 SULT4A1 SULT6B1 SUMF1 SUMO1 SUMO2 SUMO3 SUN1 SUN2 SUN3 SUOX SUPT16H SUPT20H SUPT3H SUPT4H1 SUPT5H SUPT6H SUPT7L SUPV3L1 SURF1 SURF2
SURF6 SUSD1 SUSD3 SUSD4 SUSD5 SUSD6 SUV39H2 SV2A SV2B SV2C SVBP SVEP1 SVIP SVOP SVOPL SWAP70 SWI5 SWSAP1 SWT1 SYAP1 SYBU SYCE1L SYCE2 SYCE3 SYCP2
SYCP2L SYCP3 SYDE2 SYF2 SYK SYMPK SYN1 SYN2 SYNCRIP SYNDIG1 SYNE1 SYNE2 SYNGAP1 SYNGR1 SYNGR2 SYNGR3 SYNGR4 SYNJ1 SYNJ2 SYNJ2BP SYNJ2BP-COX16 SYNPO SYNPO2L SYNPR SYNRG
SYP SYPL1 SYPL2 SYS1 SYS1-DBNDD2 SYSRN SYT1 SYT10 SYT11 SYT12 SYT13 SYT14 SYT15 SYT16 SYT17 SYT2 SYT6 SYT7 SYT8 SYT9 SYTL1 SYTL3 SYVN1 SZRD1 SZT2
TAB1 TAB2 TAB3 TAC1 TAC3 TACC1 TACC2 TACC3 TACO1 TACR1 TACR2 TACSTD2 TADA1 TADA2B TADA3 TAF10 TAF11 TAF11L12 TAF12 TAF13 TAF15 TAF1A TAF1B TAF1C TAF1D
TAF2 TAF3 TAF4 TAF4B TAF5 TAF5L TAF6L TAF7 TAF8 TAF9 TAF9B TAFA2 TAFA3 TAFAZZIN TAGAP TAGLN TAGLN2 TAGLN3 TALDO1 TAMALIN TAMM41 TANC1 TANC2 TANGO2 TANGO6
TANK TAOK1 TAOK2 TAOK3 TAP1 TAP2 TAPBP TAPBPL TAPT1 TARBP1 TARBP2 TARDBP TARS1 TARS2 TARS3 TAS1R1 TAS2R14 TASL TASOR TASOR2 TASP1 TATDN1 TATDN3 TBATA TBC1D1
TBC1D10A TBC1D10B TBC1D10C TBC1D12 TBC1D13 TBC1D14 TBC1D15 TBC1D16 TBC1D17 TBC1D19 TBC1D2 TBC1D20 TBC1D22A TBC1D22B TBC1D23 TBC1D24 TBC1D28 TBC1D2B TBC1D30 TBC1D31 TBC1D32 TBC1D3H TBC1D4 TBC1D5 TBC1D7
TBC1D8 TBC1D8B TBC1D9 TBCB TBCC TBCCD1 TBCD TBCE TBCEL TBK1 TBKBP1 TBL1X TBL1XR1 TBL1Y TBL2 TBL3 TBP TBPL1 TBPL2 TBR1 TBX1 TBX10 TBX15 TBX18 TBX2
TBX20 TBX21 TBX3 TBX4 TBX5 TBX6 TBXA2R TBXAS1 TBXT TC2N TCAF1 TCAIM TCEA1 TCEA2 TCEA3 TCEAL1 TCEANC TCEANC2 TCERG1 TCF12 TCF15 TCF19 TCF23 TCF24 TCF25
TCF3 TCF4 TCF7 TCF7L1 TCF7L2 TCFL5 TCHP TCIRG1 TCL1A TCL1B TCN2 TCOF1 TCP1 TCP10L TCP11 TCP11L1 TCP11L2 TCTA TCTN1 TCTN2 TCTN3 TDG TDH TDP1 TDP2
TDRD1 TDRD10 TDRD12 TDRD3 TDRD7 TDRD9 TDRKH TDRP TEAD1 TEAD2 TEAD3 TEAD4 TEC TECPR1 TECPR2 TEDC1 TEDC2 TEFM TEKT1 TEKT3 TEKT4 TEKTIP1 TEN1 TENM2 TENM3
TENM4 TENT2 TENT4A TENT4B TENT5A TENT5B TENT5C TEP1 TEPSIN TERB1 TERB2 TERF2 TERF2IP TERT TES TESC TESK1 TESK2 TESMIN TESPA1 TET1 TET2 TET3 TEX10 TEX101
TEX12 TEX14 TEX19 TEX2 TEX22 TEX261 TEX264 TEX30 TEX35 TEX36 TEX48 TEX54 TEX55 TEX9 TF TFAM TFAP2A TFAP2C TFAP2E TFAP4 TFB1M TFB2M TFCP2 TFCP2L1 TFDP1
TFE3 TFEB TFEC TFF1 TFF3 TFG TFIP11 TFPI2 TFR2 TFRC TG TGDS TGFB1 TGFB2 TGFB3 TGFBI TGFBR2 TGFBR3 TGFBR3L TGFBRAP1 TGIF1 TGIF2 TGIF2-RAB5IF TGM5 TGM6
TGM7 TGOLN2 TGS1 THADA THAP1 THAP10 THAP11 THAP12 THAP2 THAP3 THAP4 THAP5 THAP6 THAP7 THAP8 THAP9 THBD THBS1 THBS3 THBS4 THEM4 THEM6 THEMIS2 THG1L THNSL1
THNSL2 THOC1 THOC2 THOC6 THOC7 THOP1 THPO THRA THRAP3 THRB THSD1 THSD4 THSD7A THSD7B THSD8 THTPA THUMPD2 THUMPD3 THY1 TIA1 TIAL1 TIAM1 TICAM1 TICAM2 TICRR
TIE1 TIFA TIFAB TIGAR TIGD1 TIGD2 TIGD3 TIGD4 TIGD5 TIGD6 TIGD7 TIGIT TIMCC TIMD4 TIMELESS TIMM10 TIMM13 TIMM17A TIMM17B TIMM21 TIMM22 TIMM23 TIMM23B TIMM29 TIMM44
TIMM8B TIMM9 TIMMDC1 TIMP1 TIMP2 TINAGL1 TINCR TINF2 TIPARP TIPE1 TIPE2 TIPE3 TIPIN TIPRL TIRAP TJAP1 TJP1 TJP2 TJP3 TK1 TK2 TKFC TKT TLCD1 TLCD2
TLCD3A TLCD3B TLCD4 TLCD4-RWDD3 TLCD5 TLDC2 TLE1 TLE2 TLE3 TLE4 TLE6 TLE7 TLK1 TLK2 TLL1 TLL2 TLN1 TLN2 TLNRD1 TLR1 TLR10 TLR2 TLR4 TLR5 TLR6
TLR7 TLR9 TLX1 TLX2 TLX3 TM2D1 TM2D2 TM2D3 TM4SF1 TM4SF5 TM6SF1 TM7SF2 TM7SF3 TM9SF1 TM9SF2 TM9SF3 TM9SF4 TMA16 TMA7 TMBIM1 TMBIM4 TMBIM6 TMC4 TMC6 TMC7
TMC8 TMCC1 TMCC2 TMCC3 TMCO1 TMCO4 TMCO6 TMED1 TMED10 TMED2 TMED4 TMED5 TMED7 TMEFF2 TMEM101 TMEM102 TMEM106A TMEM106B TMEM107 TMEM109 TMEM11 TMEM114 TMEM115 TMEM116 TMEM117
TMEM119 TMEM120B TMEM121 TMEM121B TMEM123 TMEM126A TMEM126B TMEM127 TMEM128 TMEM129 TMEM130 TMEM131 TMEM131L TMEM132A TMEM132B TMEM132C TMEM132E TMEM134 TMEM135 TMEM138 TMEM140 TMEM141 TMEM143 TMEM144 TMEM147
TMEM14A TMEM14B TMEM14C TMEM150A TMEM150C TMEM151B TMEM154 TMEM156 TMEM160 TMEM161A TMEM163 TMEM164 TMEM165 TMEM167A TMEM167B TMEM168 TMEM169 TMEM17 TMEM170A TMEM170B TMEM171 TMEM175 TMEM176A TMEM176B TMEM178A
TMEM178B TMEM179 TMEM179B TMEM18 TMEM181 TMEM182 TMEM183A TMEM184B TMEM184C TMEM185A TMEM185B TMEM186 TMEM187 TMEM192 TMEM198 TMEM200A TMEM200B TMEM200C TMEM201 TMEM203 TMEM204 TMEM205 TMEM208 TMEM214 TMEM215
TMEM216 TMEM217 TMEM218 TMEM219 TMEM220 TMEM221 TMEM222 TMEM223 TMEM229A TMEM229B TMEM230 TMEM231 TMEM232 TMEM233 TMEM234 TMEM235 TMEM237 TMEM238 TMEM242 TMEM243 TMEM245 TMEM247 TMEM248 TMEM25 TMEM250
TMEM252 TMEM253 TMEM254 TMEM255B TMEM256 TMEM256-PLSCR3 TMEM258 TMEM259 TMEM260 TMEM263 TMEM265 TMEM266 TMEM267 TMEM268 TMEM270 TMEM271 TMEM272 TMEM273 TMEM275 TMEM278 TMEM33 TMEM35B TMEM37 TMEM38A TMEM39A
TMEM40 TMEM41A TMEM41B TMEM42 TMEM43 TMEM44 TMEM45A TMEM50A TMEM50B TMEM51 TMEM53 TMEM54 TMEM59 TMEM59L TMEM60 TMEM61 TMEM62 TMEM63A TMEM63B TMEM63C TMEM64 TMEM65 TMEM67 TMEM68 TMEM69
TMEM70 TMEM72 TMEM74B TMEM79 TMEM80 TMEM87A TMEM87B TMEM8B TMEM9 TMEM91 TMEM92 TMEM94 TMEM95 TMEM97 TMEM98 TMEM9B TMIGD2 TMIGD3 TMOD1 TMOD2 TMOD3 TMPO TMPPE TMPRSS12 TMPRSS13
TMPRSS2 TMPRSS3 TMPRSS4 TMPRSS5 TMPRSS6 TMPRSS9 TMSB10 TMSB15A TMSB15B TMSB4X TMT1B TMTC2 TMTC3 TMTC4 TMUB2 TMX1 TMX2 TMX3 TMX4 TNC TNF TNFAIP1 TNFAIP2 TNFAIP3 TNFAIP8
TNFRSF10A TNFRSF10B TNFRSF10C TNFRSF10D TNFRSF11B TNFRSF13B TNFRSF13C TNFRSF14 TNFRSF17 TNFRSF18 TNFRSF19 TNFRSF1A TNFRSF1B TNFRSF21 TNFRSF4 TNFRSF6B TNFRSF8 TNFSF10 TNFSF11 TNFSF12 TNFSF13 TNFSF13B TNFSF14 TNFSF15 TNFSF4
TNFSF9 TNIK TNIP1 TNIP2 TNK1 TNK2 TNKS TNKS2 TNN TNNC2 TNNI1 TNNI2 TNNI3K TNNT1 TNPO1 TNPO2 TNPO3 TNR TNRC18 TNRC6B TNRC6C TNS1 TNS2 TNS3 TNS4
TNXB TOB1 TOB2 TOE1 TOGARAM1 TOGARAM2 TOLLIP TOM1 TOMM20 TOMM20L TOMM22 TOMM34 TOMM40 TOMM40L TOMM5 TOMM6 TOMM7 TOMM70 TONSL TOP1 TOP1MT TOP2A TOP2B TOP3A TOP3B
TOP6BL TOPBP1 TOPORS TOR1A TOR1AIP1 TOR1AIP2 TOR1B TOR3A TOR4A TOX TOX2 TOX3 TOX4 TP53 TP53AIP1 TP53BP1 TP53BP2 TP53I11 TP53I13 TP53I3 TP53INP1 TP53INP2 TP53RK TP53TG5 TP63
TP73 TPBG TPBGL TPCN1 TPCN2 TPD52 TPD52L1 TPD52L2 TPGS1 TPGS2 TPH2 TPM1 TPM2 TPM3 TPM4 TPMT TPP1 TPP2 TPPP2 TPPP3 TPR TPRA1 TPRG1 TPRG1L TPRKB
TPRN TPSAB1 TPSB2 TPSG1 TPST1 TPST2 TPT1 TPX2 TRA2A TRA2B TRABD TRABD2A TRABD2B TRADD TRAF1 TRAF2 TRAF3 TRAF3IP3 TRAF4 TRAF5 TRAF6 TRAF7 TRAFD1 TRAIP TRAJ10
TRAJ11 TRAJ12 TRAJ13 TRAJ17 TRAJ18 TRAJ19 TRAJ20 TRAJ21 TRAJ22 TRAJ23 TRAJ24 TRAJ25 TRAJ26 TRAJ27 TRAJ28 TRAJ29 TRAJ30 TRAJ31 TRAJ32 TRAJ33 TRAJ34 TRAJ35 TRAJ37 TRAJ38 TRAJ39
TRAJ40 TRAJ41 TRAJ42 TRAJ43 TRAJ44 TRAJ45 TRAJ46 TRAJ47 TRAJ48 TRAJ49 TRAJ50 TRAJ52 TRAJ53 TRAJ54 TRAJ56 TRAJ57 TRAJ59 TRAJ6 TRAJ61 TRAJ7 TRAK1 TRAK2 TRAM1 TRAM2 TRANK1
TRAP1 TRAPPC1 TRAPPC10 TRAPPC11 TRAPPC12 TRAPPC13 TRAPPC14 TRAPPC2 TRAPPC2B TRAPPC2L TRAPPC3 TRAPPC4 TRAPPC5 TRAPPC6A TRAPPC6B TRAPPC8 TRAPPC9 TRAV18 TRAV23DV6 TRAV3 TRAV36DV7 TRAV8-4 TRAV8-6 TRBJ2-2 TRBJ2-2P
TRBJ2-3 TRBJ2-4 TRBJ2-5 TRBJ2-6 TRBJ2-7 TRBV13 TRBV18 TRBV20-1 TRBV24-1 TRBV29-1 TRBV3-1 TRBV4-1 TRBV4-2 TRBV5-4 TRBV5-5 TRBV7-3 TRBV7-9 TRDJ1 TRDJ3 TRDMT1 TRDV3 TREH TREM1 TREM2 TREML2
TRERF1 TREX1 TRGJ1 TRGJP1 TRGV1 TRGV2 TRGV3 TRGV4 TRGV8 TRGV9 TRH TRHDE TRIAP1 TRIB1 TRIB2 TRIL TRIM11 TRIM13 TRIM14 TRIM15 TRIM16 TRIM17 TRIM2 TRIM21 TRIM22
TRIM23 TRIM24 TRIM25 TRIM26 TRIM27 TRIM28 TRIM29 TRIM3 TRIM31 TRIM32 TRIM33 TRIM35 TRIM36 TRIM37 TRIM38 TRIM39 TRIM4 TRIM40 TRIM41 TRIM44 TRIM46 TRIM47 TRIM5 TRIM50 TRIM52
TRIM54 TRIM55 TRIM56 TRIM59 TRIM6 TRIM6-TRIM34 TRIM62 TRIM66 TRIM67 TRIM68 TRIM69 TRIM7 TRIM71 TRIM8 TRIM9 TRIO TRIOBP TRIP10 TRIP11 TRIP12 TRIP13 TRIP4 TRIP6 TRIR TRIT1
TRMO TRMT1 TRMT10A TRMT10B TRMT10C TRMT11 TRMT112 TRMT13 TRMT1L TRMT2A TRMT44 TRMT5 TRMT6 TRMT61A TRMT61B TRMU TRNAU1AP TRNP1 TRNT1 TROAP TRPC1 TRPC3 TRPC4 TRPC4AP TRPC7
TRPM1 TRPM2 TRPM3 TRPM4 TRPM6 TRPM7 TRPM8 TRPT1 TRPV1 TRPV2 TRPV3 TRRAP TRUB2 TSC1 TSC2 TSC22D1 TSC22D2 TSC22D3 TSC22D4 TSEN15 TSEN2 TSEN34 TSEN54 TSFM TSGA10
TSGA10IP TSHR TSHZ1 TSHZ2 TSHZ3 TSKU TSLIG1 TSLIG2 TSLIG3A TSLIG3B TSLIG3C TSLP TSN TSNARE1 TSNAX TSNAX-DISC1 TSNAXIP1 TSPAN1 TSPAN10 TSPAN11 TSPAN14 TSPAN15 TSPAN16 TSPAN17 TSPAN18
TSPAN3 TSPAN31 TSPAN33 TSPAN4 TSPAN5 TSPAN9 TSPEAR TSPO TSPOAP1 TSPYL1 TSPYL2 TSPYL4 TSR1 TSSC4 TSSK3 TSSK4 TSSK6 TST TSTD1 TSTD2 TSTD3P TTBK1 TTBK2 TTC12 TTC13
TTC14 TTC16 TTC17 TTC19 TTC21A TTC21B TTC22 TTC23 TTC23L TTC24 TTC27 TTC28 TTC3 TTC31 TTC32 TTC33 TTC38 TTC39A TTC39B TTC39C TTC4 TTC5 TTC7A TTC7B TTC8
TTC9 TTC9C TTF1 TTF2 TTI1 TTI2 TTL TTLL1 TTLL10 TTLL12 TTLL13 TTLL3 TTLL4 TTLL5 TTLL6 TTLL7 TTLL9 TTN TTPA TTPAL TTYH2 TTYH3 TUB TUBA1A TUBA1B
TUBA1C TUBA3C TUBA4A TUBA4B TUBA8 TUBB TUBB2A TUBB2B TUBB4A TUBB4B TUBB6 TUBD1 TUBG1 TUBG2 TUBGCP2 TUBGCP3 TUBGCP4 TUBGCP5 TUBGCP6 TUFM TUFT1 TULP2 TULP3 TULP4 TUSC1
TUT1 TUT4 TUT7 TVP23A TWF1 TWF2 TWIST1 TWIST2 TWNK TWSG1 TXLNA TXLNB TXLNG TXN TXN2 TXNDC11 TXNDC12 TXNDC15 TXNDC16 TXNDC17 TXNDC2 TXNDC5 TXNDC9 TXNIP TXNL1
TXNL4A TXNL4B TXNRD1 TXNRD2 TYK2 TYMP TYMS TYRO3 TYROBP TYSND1 TYW1 TYW3 TYW5 TZMP1 U2AF2 U2SURP UACA UAP1 UAP1L1 UBA1 UBA2 UBA3 UBA5 UBA52 UBA6
UBA7 UBAC1 UBAC2 UBALD1 UBALD2 UBAP1 UBAP2 UBAP2L UBASH3B UBB UBC UBD UBE2A UBE2B UBE2C UBE2D1 UBE2D2 UBE2D3 UBE2D4 UBE2E1 UBE2E2 UBE2F UBE2F-SCLY UBE2G1 UBE2G2
UBE2H UBE2I UBE2J1 UBE2J2 UBE2K UBE2L3 UBE2L5 UBE2L6 UBE2M UBE2N UBE2O UBE2Q1 UBE2Q2 UBE2QL1 UBE2R2 UBE2S UBE2T UBE2V1 UBE2V2 UBE2W UBE2Z UBE3A UBE3B UBE3D UBE4A
UBE4B UBFD1 UBIAD1 UBL3 UBL5 UBL7 UBLCP1 UBN1 UBN2 UBOX5 UBP1 UBQLN2 UBQLN4 UBR1 UBR2 UBR3 UBR4 UBR5 UBR7 UBTD1 UBTD2 UBTF UBXN1 UBXN11 UBXN2A
UBXN2B UBXN6 UBXN7 UBXN8 UCHL1 UCHL3 UCHL5 UCK1 UCK2 UCKL1 UCP1 UCP2 UEVLD UFC1 UFD1 UFL1 UFM1 UFSP1 UFSP2 UGCG UGDH UGGT1 UGGT2 UGP2 UGT1A4
UGT1A7 UGT3A2 UGT8 UHMK1 UHRF1 UHRF2 UIMC1 ULBP1 ULBP2 ULBP3 ULK1 ULK2 ULK3 ULK4 UMAD1 UMODL1 UMPS UNC119 UNC119B UNC13B UNC13D UNC45A UNC45B UNC50 UNC5A
UNC5C UNC5D UNC79 UNC80 UNC93A UNC93B1 UNCX UNK UNKL UPB1 UPF1 UPF2 UPF3A UPF3B UPK3BL1 UPP1 UPP2 UQCC1 UQCC2 UQCC3 UQCC4 UQCC5 UQCC6 UQCR10 UQCR11
UQCRB UQCRC1 UQCRC2 UQCRH UQCRQ URB1 URB2 URGCP URI1 URM1 UROS USB1 USE1 USF1 USF2 USF3 USH1G USHBP1 USO1 USP1 USP10 USP11 USP12 USP13 USP14
USP15 USP17L23 USP17L24 USP19 USP2 USP20 USP21 USP22 USP24 USP25 USP27X USP28 USP29 USP3 USP30 USP31 USP32 USP33 USP34 USP35 USP36 USP37 USP38 USP39 USP4
USP40 USP41P USP42 USP44 USP45 USP46 USP47 USP48 USP49 USP5 USP51 USP53 USP54 USP6 USP6NL USP7 USP8 USP9X USPL1 UST UTF1 UTP11 UTP14A UTP15 UTP18
UTP20 UTP23 UTP25 UTP3 UTP4 UTP6 UTRN UTS2B UTS2R UVRAG UVSSA UXS1 VAC14 VAMP1 VAMP2 VAMP3 VAMP4 VAMP5 VAMP7 VAMP8 VANGL1 VANGL2 VAPA VARS1 VARS2
VASH1 VASH2 VASP VAT1 VAT1L VAV1 VAV2 VAV3 VAX1 VAX2 VBP1 VCAM1 VCAN VCF1 VCF2 VCL VCP VCPIP1 VCPKMT VDAC1 VDAC2 VDAC3 VDR VEGFA VEGFB
VENTX VEPH1 VEZF1 VEZT VGF VGLL2 VGLL3 VGLL4 VHL VILL VIM VIPAS39 VIPR1 VIPR2 VIRMA VKORC1 VLDLR VMA12 VMA21 VMA22 VMAC VMO1 VMP1 VNN2 VOPP1
VPREB3 VPS11 VPS13A VPS13B VPS13C VPS13D VPS16 VPS18 VPS25 VPS26A VPS26B VPS26C VPS28 VPS29 VPS33A VPS33B VPS35 VPS35L VPS36 VPS37A VPS37B VPS37C VPS41 VPS45 VPS4A
VPS4B VPS50 VPS51 VPS52 VPS53 VPS54 VPS72 VPS8 VPS9D1 VRK2 VRK3 VRTN VSIG10 VSIG10L VSIG8 VSIR VSNL1 VSTM2A VSTM2B VSTM2L VSTM4 VSX1 VSX2 VTA1 VTI1A
VTI1B VWA1 VWA2 VWA5A VWA5B1 VWA5B2 VWA7 VWA8 VWC2 VWCE VWDE VXN WAC WAPL WARS1 WARS2 WAS WASF1 WASF2 WASF3 WASHC2C WASHC3 WASHC4 WASHC5 WASL
WBP1 WBP11 WBP1L WBP2 WBP4 WDCP WDFY1 WDFY2 WDFY3 WDFY4 WDHD1 WDR1 WDR11 WDR12 WDR17 WDR18 WDR19 WDR20 WDR24 WDR25 WDR26 WDR27 WDR3 WDR31 WDR33
WDR35 WDR36 WDR37 WDR38 WDR4 WDR41 WDR43 WDR44 WDR46 WDR47 WDR48 WDR49 WDR5 WDR53 WDR54 WDR55 WDR59 WDR5B WDR6 WDR62 WDR7 WDR70 WDR73 WDR74 WDR75
WDR76 WDR77 WDR82 WDR83 WDR86 WDR87 WDR89 WDR90 WDR91 WDR93 WDR97 WDSUB1 WDTC1 WEE1 WFDC10B WFDC12 WFDC2 WFDC3 WFDC8 WFIKKN1 WFS1 WHAMM WHR1 WHRN WIF1
WIPF1 WIPF2 WIPI1 WIPI2 WIZ WLS WNK1 WNK2 WNK3 WNK4 WNT1 WNT10A WNT10B WNT11 WNT2 WNT2B WNT3 WNT3A WNT5A WNT5B WNT6 WNT7B WNT8A WNT9A WNT9B
WRAP53 WRAP73 WRN WRNIP1 WSB1 WSB2 WSCD1 WSCD2 WT1 WTIP WWC1 WWC2 WWC3 WWOX WWP1 WWTR1 XAB2 XAF1 XBP1 XDH XIAP XIRP1 XKR4 XKR6 XKR9
XKRX XPA XPC XPNPEP1 XPNPEP2 XPNPEP3 XPO1 XPO4 XPO5 XPO6 XPO7 XPOT XPR1 XRCC1 XRCC2 XRCC3 XRCC4 XRCC6 XRN1 XRN2 XRRA1 XTBD1 XXYLT1 XYLB XYLT1
XYLT2 YAE1 YAF2 YAP1 YARS1 YARS2 YBEY YBX1 YBX2 YBX3 YDJC YEATS2 YEATS4 YES1 YIF1A YIPF1 YIPF2 YIPF3 YIPF5 YIPF7 YJU2 YJU2B YKT6 YLPM1 YME1L1
YOD1 YPEL1 YPEL3 YPEL4 YPEL5 YTHDC1 YTHDC2 YTHDF1 YTHDF2 YTHDF3 YWHAB YWHAE YWHAG YWHAH YWHAQ YWHAZ YY1 YY1AP1 ZAP70 ZAR1L ZBED1 ZBED11 ZBED3 ZBED4 ZBED5
ZBED6 ZBED8 ZBED8L ZBP1 ZBTB1 ZBTB11 ZBTB12 ZBTB14 ZBTB16 ZBTB17 ZBTB18 ZBTB20 ZBTB21 ZBTB22 ZBTB24 ZBTB25 ZBTB26 ZBTB3 ZBTB32 ZBTB33 ZBTB34 ZBTB35 ZBTB37 ZBTB38 ZBTB39
ZBTB4 ZBTB40 ZBTB41 ZBTB42 ZBTB43 ZBTB44 ZBTB45 ZBTB46 ZBTB47 ZBTB48 ZBTB5 ZBTB6 ZBTB7A ZBTB7B ZBTB8A ZBTB8B ZBTB9 ZC2HC1A ZC2HC1C ZC3H10 ZC3H11A ZC3H11D ZC3H12A ZC3H12C ZC3H12D
ZC3H13 ZC3H14 ZC3H15 ZC3H18 ZC3H3 ZC3H4 ZC3H6 ZC3H7A ZC3H7B ZC3HAV1 ZC3HAV1L ZC3HC1 ZCCHC10 ZCCHC12 ZCCHC14 ZCCHC17 ZCCHC2 ZCCHC24 ZCCHC4 ZCCHC7 ZCCHC8 ZCCHC9 ZCRB1 ZCWPW1 ZCWPW2
ZDBF2 ZDHHC1 ZDHHC11 ZDHHC11B ZDHHC12 ZDHHC13 ZDHHC14 ZDHHC16 ZDHHC17 ZDHHC18 ZDHHC19 ZDHHC2 ZDHHC21 ZDHHC22 ZDHHC23 ZDHHC24 ZDHHC3 ZDHHC4 ZDHHC5 ZDHHC6 ZDHHC7 ZDHHC8 ZEB1 ZEB2 ZER1
ZFAND1 ZFAND3 ZFAND4 ZFAND5 ZFAND6 ZFAT ZFC3H1 ZFHX2 ZFHX3 ZFHX4 ZFP1 ZFP14 ZFP3 ZFP30 ZFP36 ZFP36L1 ZFP36L2 ZFP37 ZFP62 ZFP64 ZFP69 ZFP69B ZFP82 ZFP90 ZFP91
ZFP91-CNTF ZFPL1 ZFPM1 ZFPM2 ZFR ZFTA ZFTRAF1 ZFX ZFYVE1 ZFYVE16 ZFYVE19 ZFYVE21 ZFYVE26 ZFYVE27 ZFYVE28 ZFYVE9 ZG16B ZGLP1 ZGPAT ZGRF1 ZHX1 ZHX1-C8orf76 ZHX2 ZHX3 ZIC1
ZIC2 ZIC3 ZIC4 ZIC5 ZIM2 ZKSCAN1 ZKSCAN2 ZKSCAN3 ZKSCAN4 ZKSCAN5 ZKSCAN7 ZKSCAN8 ZMAT3 ZMAT5 ZMIZ1 ZMIZ2 ZMPSTE24 ZMYM1 ZMYM2 ZMYM4 ZMYM5 ZMYM6 ZMYND11 ZMYND12 ZMYND15
ZMYND19 ZMYND8 ZNF10 ZNF101 ZNF106 ZNF107 ZNF114 ZNF12 ZNF121 ZNF124 ZNF132 ZNF134 ZNF136 ZNF138 ZNF14 ZNF141 ZNF142 ZNF143 ZNF146 ZNF148 ZNF155 ZNF16 ZNF160 ZNF165 ZNF169
ZNF17 ZNF174 ZNF175 ZNF177 ZNF18 ZNF180 ZNF181 ZNF184 ZNF19 ZNF197 ZNF2 ZNF20 ZNF205 ZNF207 ZNF212 ZNF213 ZNF217 ZNF219 ZNF221 ZNF224 ZNF225 ZNF226 ZNF227 ZNF229 ZNF23
ZNF230 ZNF232 ZNF233 ZNF234 ZNF235 ZNF236 ZNF239 ZNF24 ZNF248 ZNF25 ZNF250 ZNF251 ZNF253 ZNF254 ZNF256 ZNF26 ZNF260 ZNF263 ZNF264 ZNF266 ZNF268 ZNF273 ZNF274 ZNF276 ZNF277
ZNF28 ZNF280B ZNF280C ZNF280D ZNF281 ZNF282 ZNF283 ZNF284 ZNF285 ZNF286A ZNF287 ZNF292 ZNF296 ZNF3 ZNF30 ZNF302 ZNF304 ZNF317 ZNF318 ZNF319 ZNF320 ZNF321P ZNF322 ZNF324 ZNF324B
ZNF326 ZNF329 ZNF331 ZNF334 ZNF335 ZNF337 ZNF33A ZNF33B ZNF34 ZNF341 ZNF343 ZNF345 ZNF346 ZNF35 ZNF354A ZNF354B ZNF362 ZNF365 ZNF366 ZNF367 ZNF37A ZNF382 ZNF383 ZNF384 ZNF385A
ZNF385B ZNF385C ZNF391 ZNF394 ZNF395 ZNF396 ZNF397 ZNF398 ZNF404 ZNF407 ZNF408 ZNF41 ZNF410 ZNF414 ZNF417 ZNF419 ZNF423 ZNF425 ZNF426 ZNF428 ZNF432 ZNF433 ZNF436 ZNF438 ZNF439
ZNF44 ZNF440 ZNF441 ZNF442 ZNF443 ZNF445 ZNF449 ZNF45 ZNF451 ZNF454 ZNF460 ZNF461 ZNF462 ZNF467 ZNF470 ZNF471 ZNF473 ZNF48 ZNF480 ZNF483 ZNF484 ZNF487 ZNF490 ZNF491 ZNF493
ZNF496 ZNF497 ZNF500 ZNF501 ZNF502 ZNF503 ZNF506 ZNF507 ZNF510 ZNF511 ZNF511-PRAP1 ZNF512 ZNF513 ZNF514 ZNF516 ZNF517 ZNF518A ZNF519 ZNF521 ZNF524 ZNF526 ZNF527 ZNF529 ZNF532 ZNF536
ZNF540 ZNF543 ZNF544 ZNF546 ZNF548 ZNF549 ZNF551 ZNF552 ZNF554 ZNF555 ZNF556 ZNF558 ZNF561 ZNF562 ZNF563 ZNF564 ZNF565 ZNF566 ZNF567 ZNF568 ZNF569 ZNF57 ZNF570 ZNF571 ZNF572
ZNF573 ZNF575 ZNF576 ZNF579 ZNF580 ZNF581 ZNF582 ZNF584 ZNF585A ZNF585B ZNF586 ZNF587B ZNF589 ZNF592 ZNF593 ZNF594 ZNF596 ZNF597 ZNF598 ZNF600 ZNF605 ZNF607 ZNF608 ZNF609 ZNF613
ZNF615 ZNF616 ZNF619 ZNF620 ZNF621 ZNF622 ZNF623 ZNF624 ZNF625 ZNF625-ZNF20 ZNF627 ZNF628 ZNF629 ZNF630 ZNF638 ZNF639 ZNF641 ZNF644 ZNF646 ZNF649 ZNF652 ZNF653 ZNF654 ZNF655 ZNF658
ZNF66 ZNF667 ZNF668 ZNF669 ZNF670 ZNF670-ZNF695 ZNF671 ZNF672 ZNF674 ZNF675 ZNF678 ZNF683 ZNF684 ZNF687 ZNF689 ZNF691 ZNF692 ZNF695 ZNF697 ZNF699 ZNF7 ZNF70 ZNF700 ZNF703 ZNF704
ZNF705EP ZNF706 ZNF707 ZNF709 ZNF710 ZNF713 ZNF717 ZNF718 ZNF721 ZNF724 ZNF732 ZNF736 ZNF738 ZNF74 ZNF740 ZNF746 ZNF747 ZNF749 ZNF750 ZNF75A ZNF75D ZNF76 ZNF763 ZNF764 ZNF766
ZNF768 ZNF77 ZNF770 ZNF771 ZNF774 ZNF775 ZNF777 ZNF778 ZNF780A ZNF780B ZNF781 ZNF782 ZNF783 ZNF784 ZNF785 ZNF786 ZNF787 ZNF788P ZNF789 ZNF79 ZNF790 ZNF791 ZNF792 ZNF793 ZNF799
ZNF8 ZNF800 ZNF804A ZNF804B ZNF808 ZNF81 ZNF814 ZNF816 ZNF821 ZNF823 ZNF827 ZNF829 ZNF83 ZNF830 ZNF836 ZNF837 ZNF839 ZNF84 ZNF841 ZNF843 ZNF844 ZNF846 ZNF85 ZNF850 ZNF852
ZNF853 ZNF860 ZNF862 ZNF865 ZNF875 ZNF878 ZNF880 ZNF888 ZNF891 ZNF90 ZNF91 ZNFX1 ZNG1A ZNG1C ZNG1E ZNHIT1 ZNHIT3 ZNHIT6 ZNRD2 ZNRF1 ZNRF2 ZNRF3 ZP1 ZP3 ZPBP
ZPBP2 ZPR1 ZRANB2 ZRANB3 ZRSR2 ZSCAN10 ZSCAN12 ZSCAN16 ZSCAN18 ZSCAN2 ZSCAN20 ZSCAN21 ZSCAN22 ZSCAN23 ZSCAN25 ZSCAN26 ZSCAN29 ZSCAN30 ZSCAN31 ZSCAN32 ZSCAN5A ZSCAN9 ZSWIM1 ZSWIM2 ZSWIM3
ZSWIM4 ZSWIM5 ZSWIM6 ZSWIM7 ZSWIM8 ZSWIM9 ZUP1 ZW10 ZWILCH ZWINT ZXDC ZYX ZZEF1 ZZZ3
